GO term: molecular condensate scaffold activity
Species: Mus musculus
Database: Gene Ontology annotations
Description: Binding and bringing together two or more macromolecules in contact, permitting those molecules to organize as a molecular condensate.
Identifier: GO:0140693
Synonyms: phase separation nucleation activity; phase separation nucleator activity
Parent terms: is a protein-macromolecule adaptor activity
Aspect: molecular function
Evidence codes: EXP inferred from experiment; IBA biological aspect of ancestor; IDA direct assay; IEA electronic annotation; ISO sequence orthology; ISS sequence or structural similarity

Genes annotated directly (21):
- Liat1 (ligand of ATE1): enables, IDA (part of membraneless organelle assembly; occurs in nucleolus) PMID:33443146; IBA
- Sqstm1 (sequestosome 1): enables, IDA PMID:33397898; IEA; ISO
- Zar1 (zygote arrest 1): enables, IDA PMID:36264786
- Cnp (2',3'-cyclic nucleotide 3' phosphodiesterase): enables, IDA (occurs in actin filament; part of actin filament bundle assembly) PMID:28076777; ISS (part of microtubule polymerization; occurs in microtubule); ISO
- Mki67 (antigen identified by monoclonal antibody Ki 67): enables, ISS (happens during mitotic anaphase); IBA; ISO
- Wnk1 (WNK lysine deficient protein kinase 1): enables, ISS; ISO; IEA
- Surf6 (surfeit gene 6): enables, IBA; IEA; ISO
- Fxr1 (FMR1 autosomal homolog 1): enables, IDA PMID:32328638; IDA PMID:35951695; IEA; ISO
- Prnp (prion protein): enables, EXP PMID:34102212; IDA PMID:34102212; IBA; IEA; 1 more
- Nefl (neurofilament, light polypeptide): enables, EXP PMID:38358563
- G3bp2 (G3BP stress granule assembly factor 2): enables, ISS; IBA; IEA; ISO
- Fmr1 (fragile X messenger ribonucleoprotein 1): enables, ISS; ISO
- Fam81a (family with sequence similarity 81, member A): enables, IDA PMID:38452102
- Cgas (cyclic GMP-AMP synthase): enables, IDA (part of cGAS/STING signaling pathway) PMID:39322678; ISS; IEA; ISO
- Msi1 (musashi RNA-binding protein 1): enables, IDA (has input Msi1) PMID:32225071
- Adgrl3 (adhesion G protein-coupled receptor L3): enables, IDA PMID:38233523
- Cidec (cell death-inducing DFFA-like effector c): enables, IDA PMID:34508658
- Nlrp6 (NLR family, pyrin domain containing 6): enables, IDA PMID:34678144; IEA; ISO
- Myoz1 (myozenin 1): enables, IBA; IEA; ISO
- Spata18 (spermatogenesis associated 18): enables, IBA; IEA; ISO
- Syt1 (synaptotagmin I): enables, ISO; IEA

Genes annotated directly: enables, ISO (10):
Daxx, Ddx4, Ezh1, Lat, Lgals3, Mavs, Nlrp1a, Nlrp1b, Nlrp3, Nup98

Genes annotated directly: enables, IEA; ISO (17):
- Ar (androgen receptor)
- Blnk (B cell linker)
- Cep112 (centrosomal protein 112)
- Fus (fused in sarcoma)
- Hnrnpa2b1 (heterogeneous nuclear ribonucleoprotein A2/B1)
- Mecp2 (methyl CpG binding protein 2)
- Nck1 (non-catalytic region of tyrosine kinase adaptor protein 1)
- Nfe2l2 (nuclear factor, erythroid derived 2, like 2)
- Nup153 (nucleoporin 153)
- Pdzd8 (PDZ domain containing 8)
- Pglyrp2 (peptidoglycan recognition protein 2)
- Rxrg (retinoid X receptor gamma)
- Shisa5 (shisa family member 5)
- Sos1 (SOS Ras/Rac guanine nucleotide exchange factor 1)
- Tardbp (TAR DNA binding protein)
- Top1 (topoisomerase (DNA) I)
- Ubqln2 (ubiquilin 2)

Genes annotated directly: enables, ISS; IEA; ISO (7):
Alkbh5 Brd3 Caprin1 Ccnt1 G3bp1 Trp53 Wnk3

Genes annotated directly: enables, IBA (5):
- Cdca2 (cell division cycle associated 2)
- Edc4 (enhancer of mRNA decapping 4)
- Myoz3 (myozenin 3)
- Myoz2 (myozenin 2)
- Edc3 (enhancer of mRNA decapping 3)
